HCC1419
Homo sapiens, Harmonizome dataset CCLE Cell Line Gene Expression Profiles

disease: primary ductal carcinoma (Cell Line Ontology, CLO_0003636)

Set type: cell line
Association: gene-cell line associations by differential expression of gene across cell lines
Measurement: gene expression by microarray

High expression (680):
HS3ST6, PRR15L, ZNF252P-AS1, LINC02880, SP2, ZNF252P, ZNF34, TTC19, SLC2A4RG, TPD52L2, DNAJC5, SNX16, ARFGEF2, CACNG1, ARFRP1, STAU1, RAB3D, NDUFAF6, ARHGAP39, PNPO, WWP1, LOC100507277, SPOP, SLC7A13, AKR7A3,
ZNF16, VIRMA, GRINA, SPAG1, MOCS3, ZNF7, TMEM62, COMMD5, MRPL13, SREBF1, GOLGA1, ZNF251, RABEP1, THEM6, HDAC11, CSTF1, SEC16A, ADNP, ARRDC1, ZGPAT, PHB1, GOLGA2, C8orf33, RABEP2, PDXDC1,
PRPF6, CDK5RAP3, ZFTRAF1, GALNT7, RNF19A, ZNF250, POLR2K, TJP3, GSPT1, ZNF689, RAD21, OTUB1, MRPL27, NAPA, RMDN1, RPL8, RHOB, CATSPERG, DOP1B, PTK2, PITPNM1, GPAA1, EEIG1, CHMP4C, SHARPIN,
C8orf82, ZNF652, UTP23, TOM1L2, NUDT16L1, ACOX2, TRIQK, MAF1, EFHD1, EXOSC4, MARK2, ZBTB7A, SSNA1, PNMT, HCAR1, MTBP, BLTP2, LOC286149, IFT140, LRRC31, SLURP1, SUPT6H, CYC1, TRIM3, STARD10,
PPP1R16A, EPO, CPNE3, PCMTD2, TSPYL1, COX8A, ZFAND1, TTC36, CCDC149, ACTMAP, TYW2, XYLT2, RTN3, VAPB, GUCD1, CHRAC1, RAB1B, MED23, ALDOA, RALGAPB, CALCOCO2, SRARP, TIMM10B, EFCC1, PARD6B,
TP53INP1, UCKL1, APOF, TH, ZHX1, PADI2, TFAP2C, CBR3-AS1, PAXX, SLITRK6, AZIN1, BCAS1, DYNLRB2, HIGD1A, ARL1, RECQL4, PSMB7, PDK2, STIP1, DPY19L4, VPS28, EHMT1, PPP6C, SLC2A10, IMPA1,
STX16, GRHL2, RAD21-AS1, ACER1, PPFIA3, NIPAL2, PNPLA2, C17orf58, CA5B, UBE2Z, ANKRD46, ATAD2B, YWHAZ, RNF11, ZBTB6, NELFCD, VPS13B, ZSWIM1, CLN3, SNX11, WASHC5, MMP25, C9orf152, ATP6V1C1, BCAS4,
COX6C, MIA3, SCD, LRRC59, DDX27, WDR26, NAT1, GAPVD1, PDP1, MTMR12, ATG16L1, CIB4, RTF2, AGO2, DERL1, SLAIN2, SMCR8, TOB1, ARFIP1, AP1G1, SLC12A1, MTCL2, CLIC3, KIFC2, ERBB2,
LOC388882, RNF103, SLC35E1, TRAPPC9, TFF3, SNF8, PPP1R3D, GNAS, DALRD3, LRRC14, DUSP4, NUMA1, GRB7, OTUD6B, RRM2B, FAM91A1, UAP1L1, SPTY2D1, MICOS10, RAE1, NAA40, ACOT8, ZFYVE19, KIF13B, PSCA,
ARFGEF3, TRPS1, MBOAT1, CRNKL1, RNF139, RBM12B, GPD1L, UPK1A, ZSWIM7, RGS22, RAB14, RGL2, DPM1, MIEN1, CAPS, TINCR, ANAPC2, SYCP2, HOMEZ, CHD6, MIEF2, SHANK2, FAM174B, ATAD2, TMEM86A,
CDH10, WNK4, CRAT, ATP1A2, UGDH, NFE2L1, SLC22A23, ATXN1, TBC1D9, ADIRF, CACFD1, CASZ1, PUM2, AURKA, TMEM87A, TRAF2, MIMS2, XKRX, TOP3A, TMF1, UBR5, CYP4Z2P, RC3H2, SWSAP1, ALDH4A1,
C8orf76, STARD3, HK2, PCDHB4, RASD1, ANKRD30A, PRLR, ZNF213, ZNF572, IRGQ, ERGIC1, EPN2, PTPN1, LOC100506207, PHF20, LRRC37A3, PRELID3B, TBC1D30, CAPN7, ERAL1, PGAP3, BPIFB1, PHF12, ALKBH5, ENPP1,
ATP13A4, MIPEP, RNF40, ACADSB, HSD17B1, FAM209B, CITED4, SLC30A6, NUFIP2, SLC9A2, TPRN, PCMT1, KDM2A, PGM3, TRPV1, ARFIP2, GNA14, ACOT6, RNF114, KRT15, ARHGAP10, ADRM1, DCAF13, REEP6, PSMA5,
DLX3, GOLGA3, TTC39A, HS6ST3, CORO1B, SLC33A2, GABRD, NDUFC2, GIGYF2, CABLES2, OR6W1P, ANKRD13C, DNAJB1, FBXO27, UPF1, SPTSSA, XBP1, MED9, REEP1, SLC25A32, SPOPL, NBN, ELMOD3, ZNF41, TPPP3,
RFX6, DECR1, CAPN9, EIF3H, CFAP92, GALNT6, CRCP, PXMP4, SLC35B1, ST6GALNAC2, VPS52, SECISBP2L, EMP2, LRBA, ESRP1, SPDEF, GOLGA4, OXR1, DHX15, ERMP1, PPP1CB, ZNF329, GPR160, AKAP10, CAMSAP3,
MAPK3, TGFB3, NXNL2, BAD, SGSM1, GSR, RIDA, CSAD, TCTA, GOLPH3, CLEC3A, UGT2B15, HID1, TBC1D31, MUC2, IL20RA, ZNF552, NPDC1, RASEF, EPN3, ACOX1, TRIB1, SUOX, MTDH, ODF4,
FRS2, NECAP1, LY6E, SYT9, CYP2B7P, ALDH3B2, NANS, SCGB2A2, CACNA1D, EDF1, LIMK2, DCPH1, LRTOMT, SERAC1, PWWP3B, ANGPTL8, BAMBI, RTN4RL1, ZNF706, STX5, TMEM235, IRX5, UBE3B, C3orf70, SLC66A3,
SMIM14, SLC35A3, FBXW5, SLC25A38, ZMYND8, CREB3L1, GNMT, GPX4, ZFP36, EPB41L4A, CFAP298, MAP7, PRSS27, CDYL2, PLD6, CBX4, ST13, MID2, RNPEP, ZNFX1, AZGP1, PPP4C, TFF1, MON2, RCAN3,
HPX, NDUFB9, CEACAM7, ASB7, CTSD, MACROD1, AGR3, NEU4, SIPA1L3, CERS6, PMM2, HNRNPK, TMEM63C, ZNF823, OAT, ACSL3, CLCN3, ESR1, DHRS13, STPG2, CGNL1, CLDN4, DCAF10, TAAR8, ZDHHC8BP,
REPS2, CLMN, PIK3R3, NUDT4, CIB3, ECM1, NXPH3, IL17RC, CISH, MARVELD3, DHTKD1, PAFAH2, PDCD6IP, ACSS1, PAK4, PEX13, ABCC11, ARHGAP1, STRN3, MYRIP, CAPN13, LEO1, MFAP3L, NXPH1, ITPKC,
AR, CRIP2, DUSP16, ANXA9, MTMR3, KLF8, CFAP44, GOLGB1, GATA3, OSGIN2, PPT1, LRATD2, TMED2, ELF5, SYNJ2BP, ADAT3, PBX3, LRRK2, CRYM, CRACR2B, HOXC12, SCAND1, CFAP43, KCNK6, FKBP4,
BRF2, MAGED2, MS4A7, TMEM150A, CRIP1, NFS1, TTLL7, TCAP, SPNS2, CHRM5, SIDT1, CTNND2, BAIAP2, ARFGAP2, KRT37, DRG2, NECAB3, PSMD8, KCTD6, SLC51A, LINC00615, MBOAT2, TDO2, TULP4, COG7,
FOXA1, WDR5, PIP, CRISP3, OTOR, RAB11A, COL18A1-AS1, DIP2B, RBL2, SPRYD4, TSC22D3, FZD6, CREB3L4, RBM18, TMEM205, INTS8, SAPCD2, NCALD, CCDC125, CPSF1, C2CD4A, JUND, TSPAN1, PHLDB3, ACOT4,
NUCB2, UBR1, GFPT1, TRPC4AP, RAB22A, DLG3, IFT54, HOXC11, KIAA0232, HEATR5A, KCTD5, CNTD1, BNIPL, RSPH1, BCL3, CYB561, TECPR2, CA3, ATP6V0A4, TESMIN, OR5K1, PRRC1, ZNF876P, F7, GTF3C1,
THRSP, SUPT7L, FAM177A1, AGAP11, SLC2A8, PIGS, SRP54, SPTSSB, RAP1GAP, OR10J1, NIPAL3, HMG20B, BPTF, XPNPEP3, KCNU1, DNAJA4, BRWD1, SLC35D4, IQUB, SERHL2, JPT2, OST4, TMEM134, ASCL2, SLC35H1,
SEC62, SAMD10, DCAF11, SLC35A1, LOC100506354, ATP5MC1, ATPAF2, DNAI7, SULT2B1, ANKRD30B, SLC12A2, PLAAT2, PTK6, UBFD1, SPICE1, NRK, GRHL1, SPSB3, DNAJC21, PP14571, NHERF1, PEDS1, MTCH2, DSCAM-AS1, CSE1L,
SNAP23, MEIS3, NR4A1, RPS6KB2, CYP2J2, SLC30A4, HOXB2, AAR2, UBE2K, MAN1B1, PDZD2, EMC3, SAA3P, SDF2, MRFAP1L1, TOP1, CUEDC1, ZNRF2, PIK3R2, ELAPOR1, MLPH, RAB5B, TTC21A, DTD2, VIPR1,
RAI1, PLPPR2, ZNF217, CCNE2, SETD7

Low expression (291):
PUS3, TMEM258, MRPL16, RNF145, TSLIG3B, CPSF7, TMEM138, MTMR2, EPB41L4A-AS1, CCDC90B, ACP1, METTL5, POLR1E, PATL1, NSMCE3, HAND2-AS1, HTRA2, TAF1D, JRKL, CCDC107, SH2B3, CRLF3, RNASEH2B, SNHG32, SLC23A2,
ZNF202, MTHFD1L, SDHAF2, NUDT2, SH3KBP1, ODC1, BRI3, ZNF426, IFI27L1, AMPD2, SLC36A1, ANP32E, LOC100130452, WSB1, UTP6, TMEM18, RANGRF, INTS4, THYN1, ZFP91, UTP4, ESD, ATP11C, SCT, NPM3,
THG1L, SLC26A2, ARPC1B, CLNS1A, PMPCB, CCDC86, DDX52, TMEM39B, TADA2A, LPCAT4, KLF13, LAMTOR4, UBLCP1, HSPBAP1, HMBS, FYRD1, ADAT2, CCDC82, MAP4K4, CNP, SDHAF3, CCNB1IP1, RAB11FIP2, TMEM64, MITD1,
NRAS, ATP10D, DDB1, GIT1, RPL23, OSBP, IGLON5, THUMPD2, PSMG4, ELAC1, NIT1, IRGM, KANSL1, ZSCAN21, HMGN4, C15orf40, LYRM4, HSD17B11, BNIP2, LYSMD2, PFKP, REDIC1, IGBP1, FOXD3, PAK1,
RPS3, C19orf12, EXOSC8, STAG3L4, ALG8, GPR135, TSPAN3, GEMIN4, PET117, ABCC4, PCGF5, ADA, SUPT3H, PM20D2, SPATA24, NDUFS4, HIKESHI, NOC3L, PITPNA, FADS3, TMEM101, PXYLP1, RNF166, ABHD15, DNAJC24,
RBP3, NIFK, EFTUD2, AATF, DUSP12, PKIG, KATNBL1, DPY19L1, SLC16A1, AEN, MSANTD3, PMAIP1, TTTY14, CTPS1, MED24, YPEL4, CEP164, ACAA2, IFT57, TOP1MT, IFRD1, GPATCH8, ACYP1, ETS2, SIMC1,
LOC100506082, NOPCHAP1, YEATS2, SAAL1, EXOG, FKBP3, BTN2A1, DEF8, POLR3G, LDHB, ME2, UPF3B, ADPRM, PGAP1, RGS2, LIPA, TWNK, SDHD, RMP64, TUT4, COA8, OSBPL3, HIC1, PSME3, CENPBD1P,
FASTKD1, ZNF581, HGFAC, CERK, CSNK2A2, MMP12, CLTA, CATSPERD, TAF15, DIS3L2, FADS1, CIAO2B, OPTN, BBX, FRA10AC1, CORO6, UPP1, CTSC, ITM2C, SLC25A6, COMMD8, LARS1, TMX4, TMEM126A, SNHG12,
UROD, NOB1, MTRFR, WDR81, PGBD4, ODF2L, ZC3H12C, PCNX4, CXCL11, IGF2BP3, SLC5A12, CDK10, SF3A3, EIF2B2, TRMT5, PLEKHM3, C7orf57, SLC35B4, FUZ, UBE2D1, THNSL1, CD320, YTHDF1, SIRAL1, TMEM107,
HP, ALG9, IER5, GTPBP8, MRPS5, CDIN1, MSRA, KLHL1, DDX50, CLDN15, MEGF8, NPC1, ZC3HC1, SPAG11B, CLIP2, ZKSCAN5, UTP14A, AIMP2, DNAJC7, PDCD2L, TAF10, PANK2, SNW1, LYN, DDX10,
LOC375196, KCTD17, SPA17, FAM9A, YDJC, LIPT1, POLD3, IGF2BP2, AASDHPPT, SEC11A, ERCC8, NSMCE4A, COA4, SHF, CBL, PCGEM1, BUD13, CMSS1, ZPR1, ZNF521, MRPL10, CD99L2, CTU2, NXT1, MICALL1,
ARHGEF1, ADRA2B, ARSK, APOBEC3F, EED, DLK1, NOL4L, CROCCP2, EFHD2, LILRA3, EIF1, CCNDBP1, NDUFAF8, LOC100506457, MGAT2, KHDC1
